Organism: Bos taurus
Source: Gene Ontology annotations
Aspect: biological process
Evidence codes: IEA electronic annotation; ISS sequence or structural similarity

Genes annotated directly (2):
- ITGB1 (integrin subunit beta 1): involved in, ISS
- FAP (fibroblast activation protein alpha): involved in, IEA

Further genes annotated to more specific terms (1):
- VSIR (V-set immunoregulatory receptor)

GO term: regulation of collagen catabolic process
Any process that modulates the rate, frequency or extent of collagen catabolism. Collagen catabolism is the proteolytic chemical reactions and pathways resulting in the breakdown of collagen in the extracellular matrix.
Identifier: GO:0010710
Synonyms: regulation of collagen breakdown; regulation of collagen catabolism; regulation of collagen degradation
Parent terms: is a regulation of catabolic process; is a regulation of collagen metabolic process
Regulates: regulates collagen catabolic process
Child terms with annotated genes: positive regulation of collagen catabolic process (1)
